Organism: Mus musculus
Source: Gene Ontology annotations
Aspect: biological process
Evidence codes: IBA biological aspect of ancestor; IDA direct assay; IEA electronic annotation; ISO sequence orthology; ISS sequence or structural similarity

Genes annotated directly (10):
- Sgk1 (serum/glucocorticoid regulated kinase 1): involved in, ISO
- Tubb4a (tubulin, beta 4A class IVA): involved in, IEA; ISO
- Dyrk1a (dual-specificity tyrosine phosphorylation regulated kinase 1a): involved in, IDA PMID:17906291
- Stmn1 (stathmin 1): acts upstream of or within, IDA PMID:15652749 | involved in, ISO
- Cdh5 (cadherin 5): involved in, IEA; ISO
- Fkbp4 (FK506 binding protein 4): involved in, ISO; IEA
- Snca (synuclein, alpha): involved in, ISO
- Inpp5j (inositol polyphosphate 5-phosphatase J): involved in, IBA; ISO
- Capzb (capping actin protein of muscle Z-line subunit beta): acts upstream of or within, IDA PMID:19806181
- Map2 (microtubule-associated protein 2): involved in, ISO

Genes annotated directly: involved in, ISS; IEA; ISO (5):
Tbcd, Clip3, Stmn2, Eml2, Mapre1

Further genes annotated to more specific terms (1):
- Arhgef7 (Rho guanine nucleotide exchange factor)

GO term: negative regulation of microtubule polymerization
Any process that stops, prevents, or reduces the frequency, rate or extent of microtubule polymerization.
Identifier: GO:0031115
Synonyms: down regulation of microtubule polymerization; down-regulation of microtubule polymerization; downregulation of microtubule polymerization
Parent terms: is a negative regulation of microtubule polymerization or depolymerization; is a regulation of microtubule polymerization; is a negative regulation of protein polymerization; is a negative regulation of supramolecular fiber organization
Regulates: negatively regulates microtubule polymerization
Child terms with annotated genes: negative regulation of microtubule nucleation (1)
